Phenotype: failure of chorioallantoic fusion
Species: Mus musculus
Database: Mouse Genome Informatics, Mammalian Phenotype annotations of single-gene genotypes
Description: failure to initiate and/or complete the formation of a highly vascularized extra-embryonic fetal membrane by fusion of the chorion and allantois
Identifier: MP:0009657
Synonyms: chorioallantoic fusion failure
Parent terms: is a abnormal chorioallantoic fusion

Genes whose perturbation gives this phenotype (61):
- Ccnf (cyclin F): Ccnf<tm1.1Sje>/Ccnf<tm1.1Sje> PMID:14993286
- Foxf1 (forkhead box F1): Foxf1<tm1Pca>/Foxf1<tm1Pca> PMID:11124112
- Tbx4 (T-box 4): Tbx4<tm1Pa>/Tbx4<tm1Pa> PMID:12736212; Tbx4<tm1.1Pa>/Tbx4<tm1.1Pa> PMID:12736212
- Zfp568 (zinc finger protein 568): Zfp568<chato>/Zfp568<chato> PMID:21094155
- Dph3 (diphthamine biosynthesis 3): Dph3<tm1Lepp>/Dph3<tm1Lepp> PMID:16648478
- Erf (Ets2 repressor factor): Erf<tm1Gmav>/Erf<tm1Gmav> PMID:17502352
- Abi1 (abl interactor 1): Abi1<tm1Pen>/Abi1<tm1Pen> PMID:21173240
- Gtf2ird1 (general transcription factor II I repeat domain-containing 1): Gtf2ird1<Gt(XE465)Byg>/Gtf2ird1<Gt(XE465)Byg> PMID:19109438
- Ddx11 (DEAD/H box helicase 11): Ddx11<tm1Jiml>/Ddx11<tm1Jiml> PMID:17611414; Ddx11<cetus>/Ddx11<cetus> PMID:22678773
- Plpp3 (phospholipid phosphatase 3): Plpp3<tm1Stw>/Plpp3<tm1Stw> PMID:12925589; Plpp3<tm3.1Stw>/Plpp3<tm3.1Stw> PMID:17610274; Plpp3<tm2Stw>/Plpp3<tm2Stw> PMID:19123136
- Lefty2 (left-right determination factor 2): Lefty2<tm1Hmd>/Lefty2<tm1Hmd> PMID:10518210
- Pten (phosphatase and tensin homolog): Pten<tm1Mak>/Pten<tm1Mak> PMID:9799734; Pten<tm1Mak>/Pten<+> PMID:15492213
- Cep20 (centrosomal protein 20): Cep20<tm1.1(KOMP)Vlcg>/Cep20<tm1.1(KOMP)Vlcg> PMID:33686659
- Setd2 (SET domain containing 2): Setd2<tm1Zhch>/Setd2<tm1Zhch> PMID:20133625
- Rps6ka6 (ribosomal protein S6 kinase A6): Rps6ka6<Gt(RRS057)Byg>/Y
- Tenm4 (teneurin transmembrane protein 4): Tenm4<l7Rn3-5R>/Tenm4<l7Rn3-5R> PMID:15489520; Tenm4<l7Rn3-6R>/Tenm4<l7Rn3-6R> PMID:15489520
- Dnajb6 (DnaJ heat shock protein family (Hsp40) member B6): Dnajb6<Gt(ROSABetageo)6AD1Jcc>/Dnajb6<Gt(ROSABetageo)6AD1Jcc> PMID:10021343
- Nr6a1 (nuclear receptor subfamily 6, group A, member 1): Nr6a1<tm2Coo>/Nr6a1<tm2Coo> PMID:12381721; Nr6a1<tm1Coo>/Nr6a1<tm1Coo> PMID:11134352
- Enpp2 (ectonucleotide pyrophosphatase/phosphodiesterase 2): Enpp2<tm1.1Whm>/Enpp2<tm1.1Whm> PMID:16782887; Enpp2<tm1.1Vart>/Enpp2<tm1.1Vart> PMID:20079728
- Smad2 (SMAD family member 2): Smad2<m1Mag>/Smad2<m1Mag> PMID:12432092
- l4Jus28: l4Jus28/l4Jus28 PMID:19267930
- Cdx2 (caudal type homeobox 2): Cdx2<tm1Fbe>/Cdx2<+> PMID:16396910
- Usp9x (ubiquitin specific peptidase 9, X chromosome): Usp9x<Gt(XK141)Byg>/Y
- Crb2 (crumbs family member 2): Crb2<tm1Vlcg>/Crb2<tm1Vlcg> PMID:22072575
- Slc34a2 (solute carrier family 34 (sodium phosphate), member 2): Slc34a2<tm1Khan>/Slc34a2<tm1Khan> PMID:19233126
- Hnrnpu (heterogeneous nuclear ribonucleoprotein U): Hnrnpu<Gt(U3Neo)1Rul>/Hnrnpu<Gt(U3Neo)1Rul> PMID:16022389
- Ipmk (inositol polyphosphate multikinase): Ipmk<tm1Yrk>/Ipmk<tm1Yrk> PMID:15939867
- Kdr (kinase insert domain protein receptor): Kdr<orv>/Kdr<orv> PMID:21305688
- Ptk2 (PTK2 protein tyrosine kinase 2): Ptk2<tm1Imeg>/Ptk2<tm1Imeg> PMID:7478517; Ptk2<tm1.1Itl>/Ptk2<tm1.1Itl> PMID:20442405
- Vcam1 (vascular cell adhesion molecule 1): Vcam1<tm1Roml>/Vcam1<tm1Roml> PMID:7539357
- l11Jus5: l11Jus5/l11Jus5 PMID:12955145
- Tjp1 (tight junction protein 1): Tjp1<tm1Sats>/Tjp1<tm1Sats> PMID:18353970
- Hira (histone cell cycle regulator): Hira<tm1Pjs>/Hira<tm1Pjs> PMID:11884616
- Rtel1 (regulator of telomere elongation helicase 1): Rtel1<tm1Pml>/Rtel1<tm1Pml> PMID:15210109
- Tpt1 (tumor protein, translationally-controlled 1): Tpt1<tm1.1Yen>/Tpt1<tm1.1Yen> PMID:17475776
- Gtf2i (general transcription factor II I): Gtf2i<Gt(XE029)Byg>/Gtf2i<Gt(XE029)Byg> PMID:19109438
- Grb2 (growth factor receptor bound protein 2): Grb2<tm1Paw>/Grb2<tm2Paw> PMID:11369229
- Chm (CHM Rab escort protein): Chm<tm1Jvdh>/Chm<+> PMID:15242790; Chm<tm1Jvdh>/Y PMID:15242790
- Fgfr2 (fibroblast growth factor receptor 2): Fgfr2<tm1Cxd>/Fgfr2<tm1Cxd> PMID:9435295
- Epb41l5 (erythrocyte membrane protein band 4.1 like 5): Epb41l5<lulu>/Epb41l5<lulu> PMID:17507402
- Itga4 (integrin alpha 4): Itga4<tm1Hyn>/Itga4<tm1Hyn> PMID:7539359; Itga4<tm1Jty>/Itga4<tm1Jty> PMID:12021259
- Ubr5 (ubiquitin protein ligase E3 component n-recognin 5): Ubr5<tm1Ckww>/Ubr5<tm1Ckww> PMID:15282321
- Ccdc160 (coiled-coil domain containing 160): Ccdc160<Gt(179B2)Cmhd>/Y
- Kat7 (K(lysine) acetyltransferase 7): Kat7<tm1.2Avo>/Kat7<tm1.2Avo> PMID:21149574
- Itgb1 (integrin beta 1 (fibronectin receptor beta)): Itgb1<tm1Ehi>/Itgb1<tm1Ehi> PMID:11980921
- Supt20 (SPT20 SAGA complex component): Supt20<Gt(RRK304)Byg>/Supt20<Gt(RRK304)Byg> PMID:16751104
- Ldb1 (LIM domain binding 1): Ldb1<tm1Lmgd>/Ldb1<tm1Lmgd> PMID:12490556
- Esrrb (estrogen related receptor, beta): Esrrb<tm1Vgi>/Esrrb<tm1Vgi> PMID:9285590
- Paxip1 (PAX interacting (with transcription-activation domain) protein 1): Paxip1<L5Jcs36>/Paxip1<L5Jcs36> PMID:18710940
- Nckap1 (NCK-associated protein 1): Nckap1<khlo>/Nckap1<khlo> PMID:16831833
- Akap17b (A kinase anchor protein 17B): Akap17b<Gt(RRI131)Byg>/Y
- Mib1 (MIB E3 ubiquitin protein ligase 1): Mib1<tm1Art>/Mib1<tm1Art> PMID:16061358
- Tgfb1 (transforming growth factor, beta 1): Tgfb1<tm1N>/Tgfb1<tm1N> PMID:7600998
- Fn1 (fibronectin 1): Fn1<tm1Hyn>/Fn1<tm1Hyn> PMID:8306876
- Dnmt3l (DNA methyltransferase 3-like): Dnmt3l<tm1Bes>/Dnmt3l<tm1Bes> PMID:11719692
- Smad1 (SMAD family member 1): Smad1<tm1Rjle>/Smad1<tm1Rjle> PMID:11784053
- Ccn1 (cellular communication network factor 1): Ccn1<tm1Lfl>/Ccn1<tm1Lfl> PMID:12446788
- Zfp36l1 (zinc finger protein 36, C3H type-like 1): Zfp36l1<tm1Pjb>/Zfp36l1<tm1Pjb> PMID:15226444; Zfp36l1<tm1Seb>/Zfp36l1<tm1Seb> PMID:17013884
- Hus1 (HUS1 checkpoint clamp component): Hus1<tm1Led>/Hus1<tm1Led> PMID:10921903; Hus1<tm1.1Rsw>/Hus1<tm1.1Rsw> PMID:15919177
- Hgs (HGF-regulated tyrosine kinase substrate): Hgs<tm1Sor>/Hgs<tm1Sor> PMID:10364163
- Furin (furin, paired basic amino acid cleaving enzyme): Furin<tm1Ajmr>/Furin<tm1Ajmr> PMID:9811571
